# Decreased Rib Number MP:0003345

Organism: Mus musculus
Source: Enrichr library MGI Mammalian Phenotype Level 4 2024
Set type: genes associated with a phenotype
Resource: http://www.informatics.jax.org/

Genes (49):
Arl4d, Bmp2, Bmp4, Bmp5, Bmp7, Bmper, Bmpr2, Brd2, Cbx2, Cdx1, Chtop, Cirsr, Dll3, Dusp4, En1, Flnb, Foxc2, Fst, Hes7, Hira, Hoxa11, Hoxb6, Hoxb7, Hoxc10, Kmt2a,
Lfng, Map3k4, Mdfi, Mllt3, Nacc1, Ndc1, Pds5b, Polr1e, Psen1, Psip1, Ptch1, Ripply2, Setd1a, Shh, Slc35a3, St18, T, Tcf15, Tert, Uncx, Vangl2, Wbp11, Wfikkn1, Zic3
